GO term: fatty acid elongation, monounsaturated fatty acid
Species: Danio rerio
Database: Gene Ontology annotations
Description: Elongation of a fatty acid chain into which one C-C double bond has been introduced.
Identifier: GO:0034625
Parent terms: is a fatty acid elongation, unsaturated fatty acid
Aspect: biological process
Evidence codes: IBA biological aspect of ancestor; IEA electronic annotation

Genes annotated directly (4):
- elovl1b (ELOVL fatty acid elongase 1b): involved in, IBA; IEA
- elovl6 (ELOVL fatty acid elongase 6): involved in, IBA; IEA
- elovl7a (ELOVL fatty acid elongase 7a): involved in, IEA
- elovl8b (ELOVL fatty acid elongase 8b): involved in, IBA
